negative regulation of oligodendrocyte apoptotic process
Gallus gallus, Gene Ontology annotations

Any process that stops, prevents or reduces the frequency, rate or extent of oligodendrocyte apoptotic process.

Identifier: GO:1900142
Synonyms: down regulation of oligodendrocyte apoptotic process; down-regulation of oligodendrocyte apoptotic process; downregulation of oligodendrocyte apoptotic process
Parent terms: is a negative regulation of glial cell apoptotic process; is a regulation of oligodendrocyte apoptotic process
Regulates: negatively regulates oligodendrocyte apoptotic process
Aspect: biological process
Evidence codes: IEA electronic annotation

Genes annotated directly (1):
- GAS6 (growth arrest specific 6): involved in, IEA
